Organism: Aspergillus nidulans FGSC A4
Source: Gene Ontology annotations
Aspect: molecular function
Evidence codes: IEA electronic annotation

Genes annotated directly (1):
- uba4: enables, IEA

GO term: molybdopterin-synthase adenylyltransferase activity
Catalysis of the reaction: ATP [molybdopterin-synthase sulfur-carrier protein]-Gly-Gly = diphosphate [molybdopterin-synthase sulfur-carrier protein]-Gly-Gly-AMP.
Identifier: GO:0061605
Parent terms: is a adenylyltransferase activity
